# Erlotinib

Organism: Homo sapiens
Source: DSigDB
Evidence: ChEMBL activity

Targets (3):
- EGFR (epidermal growth factor receptor): Potency 0.9 nM; Potency 0.8 nM
- JAK2 (Janus kinase 2): Activity 0.835 um
- CLK4 (CDC like kinase 4): Potency 20666.5 nM
